Organism: Homo sapiens
Source: Harmonizome dataset Reactome Pathways 2024
Set type: pathway
Association: protein-pathway associations from curated pathways
Measurement: association by literature curation

Genes (23):
CER1, LEFTY1, MAPK1, PCSK6, CRIPTO3, SMAD4, SMAD2, NODAL, MAPK3, DAND5, SMAD3, FURIN, ACVR2A, ACVR1B, CFC1, FOXO3, CRIPTO, GDF1, FOXH1, LEFTY2, ACVR1C, DRAP1, ACVR2B

Gene list: Signaling by NODAL
Link: https://reactome.org/PathwayBrowser/#/R-HSA-1181150
